microRNA set: GO0007262 stat protein import into nucleus
Species: Mus musculus
Database: miEAA, miRWalk GO mature

microRNAs (6):
mmu-miR-223-3p, mmu-miR-23b-3p, mmu-miR-362-5p, mmu-miR-375-3p, mmu-miR-7b-5p, mmu-miR-9-5p
